Organism: Homo sapiens
Source: Rat Genome Database Pathway Ontology annotations
Evidence codes: EXP inferred from experiment

Genes annotated directly: EXP from SMPDB (16):
CYP2B6, CYP2C8, CYP2C9, CYP3A4, DNAJB11, ERP29, HSP90B1, HSPA5, HYOU1, PDIA2, PDIA4, PDIA6, PPIB, SDF2L1, UGT1A1, UGT1A9

Pathway: sorafenib pharmacokinetics pathway
The pathway of processing - absorption, distribution, metabolism or elimination - of sorafenib. The drug was the first oral multikinase inhibitor approved for the treatment of renal cell carcinoma. Genetic variations can result in changes in the availability of the drug.
Identifier: PW:0001108
Parent terms: is a sorafenib drug pathway
